# bladder urothelial carcinoma

Organism: Mus musculus
Source: Alliance of Genome Resources disease annotations
Evidence codes: IEA electronic annotation

A bladder carcinoma that has material basis in transitional cells located in the lining of the bladder.

Associated genes (5):
- Actl7a (actin-like 7a): marker via orthology, IEA based on ACTL7A (Hsa)
- Ca2 (carbonic anhydrase 2): marker via orthology, IEA based on Ca2 (Rno); IEA based on CA2 (Hsa)
- Fgfr3 (fibroblast growth factor receptor 3): marker via orthology, IEA based on FGFR3 (Hsa)
- Kdm6a (lysine (K)-specific demethylase 6A): implicated via orthology, IEA based on KDM6A (Hsa)
- Sf3b1 (splicing factor 3b, subunit 1): implicated via orthology, IEA based on HSH155 (Sce)

Identifier: DOID:4006
Parent terms: is a transitional cell carcinoma; is a bladder carcinoma
